# Pemphigus

Organism: Homo sapiens
Source: Harmonizome dataset CTD Gene-Disease Associations
Set type: disease
Association: gene-disease associations by manual literature curation
Measurement: association by literature curation

Genes (7):
- C3 (complement C3)
- MUCL1 (mucin like 1)
- IL4 (interleukin 4)
- TAFA5 (TAFA chemokine like family member 5)
- TNF (tumor necrosis factor)
- IL6 (interleukin 6)
- FAS (Fas cell surface death receptor)

Link: http://ctdbase.org/detail.go?type=disease&acc=MESH:D010392
